EIF2AK2 (Homo sapiens): relations recorded in curated interaction databases

EIF2AK2 interacts with ABCC4 (HPRD) [PMID 10684936]; ADAR (IntAct/BioGRID) [PMID 17079286, 32707033, 35271311]; ADARB1 (IntAct/BioGRID) [PMID 32296183]; AIM2 (IntAct/DIP) [PMID 22801494]; ANOS1 (BioGRID) [PMID 33961781]; ARFGAP2 (BioGRID) [PMID 35831314]; ATP6V1F (BioGRID) [PMID 22939629]; BAP1 (BioGRID) [PMID 35446349]; BIRC3 (BioGRID) [PMID 30948266]; BMI1 (IntAct) [PMID 34316702]; BOP1 (IntAct/BioGRID) [PMID 32707033]; BRD4 (BioGRID) [PMID 31239290, 32416067]; BRD7 (BioGRID) [PMID 30940648]; BTF3 (BioGRID) [PMID 33644029]; C1orf35 (IntAct/BioGRID) [PMID 32707033]; CAND1 (IntAct/BioGRID) [PMID 21145461]; CAPRIN1 (BioGRID) [PMID 25784705]; CARS1 (BioGRID) [PMID 35831314]; CASP3 (HPRD) [PMID 11555640]; CASP7 (HPRD) [PMID 11555640]; CASP8 (HPRD) [PMID 11555640]; CCDC124 (IntAct/BioGRID) [PMID 21903422]; CCNA2 (IntAct/BioGRID) [PMID 21903422, 26186194, 33961781]; CCT8L2 (BioGRID) [PMID 33961781]; CDC37 (IntAct/BioGRID) [PMID 24189400, 33961781].
EIF2AK2 interacts with CDC42 (IntAct/BioGRID/HPRD) [PMID 7738010, 31478661]; CDC5L (IntAct/BioGRID) [PMID 32707033]; CDCA5 (IntAct/BioGRID) [PMID 26496610]; CDK1 (IntAct) [PMID 20395957]; CDK3 (IntAct/BioGRID) [PMID 21903422]; CEBPZ (IntAct/BioGRID) [PMID 32707033]; CFTR (IntAct) [PMID 36012204]; CHCHD1 (BioGRID) [PMID 32877691]; CHMP4B (IntAct/BioGRID) [PMID 26496610]; CHUK (BIND/BioGRID/HPRD) [PMID 10648614, 10723127, 10848580, 11313968]; CIAO2A (BioGRID) [PMID 33961781]; CIT (BioGRID) [PMID 31586073]; CKAP4 (BioGRID) [PMID 35271311]; CMPK1 (BioGRID) [PMID 35831314]; COG1 (IntAct/BioGRID) [PMID 32707033]; COIL (BioGRID) [PMID 34079125]; COX15 (IntAct/BioGRID) [PMID 29128334]; CUL3 (IntAct/BioGRID) [PMID 21145461]; CYP1A1 (IntAct/BioGRID) [PMID 26186194, 28514442, 33961781]; DBNL (IntAct/BioGRID) [PMID 17353931]; DDRGK1 (BioGRID) [PMID 32807901]; DDX18 (IntAct/BioGRID) [PMID 32707033]; DDX24 (IntAct/BioGRID) [PMID 32707033]; DDX27 (IntAct/BioGRID) [PMID 32707033]; DDX54 (IntAct/BioGRID) [PMID 32707033].
EIF2AK2 interacts with DHX30 (IntAct/BioGRID) [PMID 21903422, 23455922, 32707033, 32877691]; DHX58 (IntAct/BioGRID) [PMID 21903422]; DHX9 (IntAct/BioGRID) [PMID 19229320, 21903422, 35271311]; DICER1 (IntAct/BioGRID) [PMID 21903422]; DKC1 (IntAct/BioGRID) [PMID 32707033]; DLD (IntAct/BioGRID) [PMID 29128334]; DLST (IntAct/BioGRID) [PMID 29128334]; DNAJC3 (BioGRID/HPRD) [PMID 8576172, 9447982, 11526399]; DUS2 (BioGRID) [PMID 18096616]; EBNA1BP2 (IntAct/BioGRID) [PMID 21903422, 32707033]; EDC4 (IntAct/BioGRID) [PMID 21903422]; EEF1AKMT3 (BioGRID) [PMID 33961781]; EFTUD2 (BioGRID) [PMID 28515276]; EGFR (BioGRID) [PMID 24797263]; EIF2A (IntAct/BioGRID) [PMID 16179258, 18835251, 19229320, 22268531, 26216977, 29070839]; EIF2S1 (BIND/IntAct/DIP/BioGRID/HPRD) [PMID 8099444, 9431994, 11452027, 11985496, 12882984, 15229216 and 7 more]; EIF6 (IntAct/BioGRID) [PMID 21903422]; ELAVL1 (BioGRID) [PMID 19322201]; ELF2 (HPRD) [PMID 17290288]; ESR1 (IntAct/BioGRID) [PMID 31527615]; ESR2 (BioGRID) [PMID 29509190]; EXOSC10 (IntAct/BioGRID) [PMID 32707033]; EXOSC7 (IntAct/BioGRID) [PMID 32707033]; EXOSC8 (IntAct/BioGRID) [PMID 32707033]; EZH2 (BioGRID) [PMID 36517590].
EIF2AK2 interacts with FANCC (BioGRID) [PMID 12397061, 15299030]; FARSA (IntAct/BioGRID) [PMID 21903422]; FARSB (IntAct/BioGRID) [PMID 21903422]; FAS (BioGRID) [PMID 34917906]; FASTKD2 (BioGRID) [PMID 32877691]; FBXO32 (BioGRID) [PMID 35271311]; FBXW7 (BioGRID) [PMID 33658012]; FMR1 (IntAct) [PMID 32525608]; FNDC8 (BioGRID) [PMID 33961781]; FTSJ3 (IntAct/BioGRID) [PMID 21903422, 32707033]; FXR2 (IntAct/BioGRID) [PMID 32707033]; FZR1 (BioGRID) [PMID 33306668]; G3BP1 (IntAct/BioGRID) [PMID 25784705, 33495715, 34901782]; G3BP2 (IntAct) [PMID 33495715]; GABARAPL2 (IntAct) [PMID 20562859]; GCH1 (BioGRID) [PMID 33961781]; GMCL1 (IntAct) [PMID 27107014]; GNL2 (IntAct/BioGRID) [PMID 32707033]; GNL3 (IntAct/BioGRID) [PMID 21903422]; GPX7 (IntAct/BioGRID) [PMID 28514442, 33961781]; GRP (IntAct) [PMID 20144759]; GRSF1 (BioGRID) [PMID 29395067, 32877691]; GTPBP4 (IntAct/BioGRID) [PMID 21903422, 32707033]; H1-2 (IntAct/BioGRID) [PMID 21903422]; H1-4 (BioGRID) [PMID 33961781].
EIF2AK2 interacts with H2AC11 (BioGRID) [PMID 33961781]; H2AC13 (BioGRID) [PMID 33961781]; H2AC15 (BioGRID) [PMID 33961781]; H2AC16 (BioGRID) [PMID 33961781]; H2AC17 (BioGRID) [PMID 33961781]; H2AC20 (BioGRID) [PMID 9447982]; H2AC4 (BioGRID) [PMID 20484669]; H2AC8 (BioGRID) [PMID 20484669]; HACE1 (BioGRID) [PMID 36038948]; HDAC2 (BioGRID) [PMID 30737378]; HDGF (BioGRID) [PMID 21907836]; HECW2 (BioGRID) [PMID 24163370]; HMGN2 (BioGRID) [PMID 35831314]; HNRNPC (IntAct/BioGRID) [PMID 21903422]; HNRNPCL1 (IntAct/BioGRID) [PMID 21903422]; HNRNPCL2 (BioGRID) [PMID 33961781]; HNRNPUL2 (IntAct/BioGRID) [PMID 32707033]; HSP90AA1 (BioGRID/HPRD) [PMID 11447118, 22939624]; HSP90AB1 (IntAct) [PMID 22939624]; HSPA1A (HPRD) [PMID 12397061]; HSPA1B (HPRD) [PMID 12397061]; HTT (BIND) [PMID 11468270]; IFI16 (BioGRID) [PMID 25693804, 31665637]; IFNA14 (BioGRID) [PMID 33961781]; IFRD1 (IntAct/BioGRID) [PMID 21903422].
EIF2AK2 interacts with IGF2BP2 (IntAct/BioGRID) [PMID 23455922]; IGF2BP3 (IntAct/BioGRID) [PMID 23455922]; IKBKB (BioGRID/HPRD) [PMID 10848580]; IL24 (BioGRID) [PMID 15851010]; IL7R (BioGRID) [PMID 23151878]; ILF2 (BioGRID/HPRD) [PMID 11438540]; ILF3 (IntAct/BioGRID/HPRD) [PMID 10320367, 10400669, 11438536, 11438540, 17079286, 32707033 and 1 more]; INS (BioGRID) [PMID 32457219]; IQCF1 (IntAct/BioGRID) [PMID 28514442]; ISG15 (BioGRID) [PMID 16009940, 33024031]; JAK1 (BioGRID/HPRD) [PMID 17290288]; JUN (IntAct) [PMID 25609649]; KCTD17 (IntAct/BioGRID) [PMID 21903422]; KRI1 (IntAct/BioGRID) [PMID 32707033]; LARP7 (BioGRID) [PMID 29845934]; LAS1L (IntAct/BioGRID) [PMID 32707033]; LIN28A (IntAct) [PMID 34816099]; LINC00624 (BioGRID) [PMID 36252997]; LLPH (IntAct/BioGRID) [PMID 32707033]; LMNA (BioGRID) [PMID 12882984]; LRRK2 (IntAct) [PMID 31046837]; LYAR (IntAct/BioGRID) [PMID 21903422, 32707033]; MACROD1 (BioGRID) [PMID 25735744]; MAP2K6 (BioGRID) [PMID 15229216]; MAP3K5 (BioGRID/HPRD) [PMID 12473108].
EIF2AK2 interacts with MAP3K7 (BioGRID/HPRD) [PMID 12609980]; MAPT (IntAct) [PMID 26269332]; MAVS (BioGRID) [PMID 22022264, 24659800]; MCCC2 (BioGRID) [PMID 35831314]; MCM2 (BioGRID) [PMID 25963833]; MECP2 (IntAct/BioGRID) [PMID 28514442, 33961781]; METAP2 (BioGRID/HPRD) [PMID 11123929]; MIDEAS (IntAct/BioGRID) [PMID 26496610]; MIR1-1 (BioGRID) [PMID 28431233]; MIR1-2 (BioGRID) [PMID 28431233]; MIR106A (BioGRID) [PMID 28431233]; MIR106B (BioGRID) [PMID 28431233]; MIR107 (BioGRID) [PMID 28431233]; MIR10B (BioGRID) [PMID 28431233]; MIR122 (BioGRID) [PMID 28431233]; MIR128-1 (BioGRID) [PMID 28431233]; MIR128-2 (BioGRID) [PMID 28431233]; MIR138-1 (BioGRID) [PMID 28431233]; MIR138-2 (BioGRID) [PMID 28431233]; MIR140 (BioGRID) [PMID 28431233]; MIR141 (BioGRID) [PMID 28431233]; MIR143 (BioGRID) [PMID 28431233]; MIR145 (BioGRID) [PMID 28431233]; MIR155 (BioGRID) [PMID 28431233]; MIR15A (BioGRID) [PMID 28431233].
EIF2AK2 interacts with MIR15B (BioGRID) [PMID 28431233]; MIR16-1 (BioGRID) [PMID 28431233]; MIR16-2 (BioGRID) [PMID 28431233]; MIR17 (BioGRID) [PMID 28431233]; MIR18A (BioGRID) [PMID 28431233]; MIR18B (BioGRID) [PMID 28431233]; MIR199A1 (BioGRID) [PMID 28431233]; MIR199A2 (BioGRID) [PMID 28431233]; MIR19A (BioGRID) [PMID 28431233]; MIR19B1 (BioGRID) [PMID 28431233]; MIR19B2 (BioGRID) [PMID 28431233]; MIR200A (BioGRID) [PMID 28431233]; MIR200B (BioGRID) [PMID 28431233]; MIR200C (BioGRID) [PMID 28431233]; MIR205 (BioGRID) [PMID 28431233]; MIR206 (BioGRID) [PMID 28431233]; MIR20A (BioGRID) [PMID 28431233]; MIR20B (BioGRID) [PMID 28431233]; MIR21 (BioGRID) [PMID 28431233]; MIR214 (BioGRID) [PMID 28431233]; MIR221 (BioGRID) [PMID 28431233]; MIR222 (BioGRID) [PMID 28431233]; MIR25 (BioGRID) [PMID 28431233]; MIR29A (BioGRID) [PMID 28431233]; MIR29B1 (BioGRID) [PMID 28431233].
EIF2AK2 interacts with MIR29B2 (BioGRID) [PMID 28431233]; MIR29C (BioGRID) [PMID 28431233]; MIR31 (BioGRID) [PMID 28431233]; MIR34A (BioGRID) [PMID 28431233]; MIR34B (BioGRID) [PMID 28431233]; MIR34C (BioGRID) [PMID 28431233]; MIR363 (BioGRID) [PMID 28431233]; MIR429 (BioGRID) [PMID 28431233]; MIR451A (BioGRID) [PMID 28431233]; MIR7-2 (BioGRID) [PMID 28431233]; MIR7-3 (BioGRID) [PMID 28431233]; MIR9-1 (BioGRID) [PMID 28431233]; MIR9-2 (BioGRID) [PMID 28431233]; MIR9-3 (BioGRID) [PMID 28431233]; MIR92A1 (BioGRID) [PMID 28431233]; MIR92A2 (BioGRID) [PMID 28431233]; MIR93 (BioGRID) [PMID 28431233]; MIR98 (BioGRID) [PMID 28431233]; MIRLET7A1 (BioGRID) [PMID 28431233]; MIRLET7A2 (BioGRID) [PMID 28431233]; MIRLET7A3 (BioGRID) [PMID 28431233]; MIRLET7B (BioGRID) [PMID 28431233]; MIRLET7C (BioGRID) [PMID 28431233]; MIRLET7D (BioGRID) [PMID 28431233]; MIRLET7E (BioGRID) [PMID 28431233].
EIF2AK2 interacts with MIRLET7F1 (BioGRID) [PMID 28431233]; MIRLET7F2 (BioGRID) [PMID 28431233]; MIRLET7G (BioGRID) [PMID 28431233]; MIRLET7I (BioGRID) [PMID 28431233]; MKRN1 (BioGRID) [PMID 31640799]; MOV10 (IntAct/BioGRID) [PMID 21903422, 32707033]; MRPL42 (BioGRID) [PMID 33961781]; MRPL58 (BioGRID) [PMID 32877691]; MRTO4 (IntAct/BioGRID) [PMID 32707033]; MTERF3 (BioGRID) [PMID 32877691]; MTRF1 (BioGRID) [PMID 32877691]; MTRFR (BioGRID) [PMID 32877691]; MYC (BioGRID) [PMID 29467282, 35013218, 36424410]; MYCN (BioGRID) [PMID 35013218]; NAT10 (IntAct/BioGRID) [PMID 32707033]; NCK1 (BioGRID) [PMID 18835251]; NEIL3 (BioGRID) [PMID 35031058]; NFKBIA (HPRD) [PMID 8601309]; NHLRC2 (BioGRID) [PMID 30397336, 31594818]; NIFK (IntAct/BioGRID) [PMID 32707033]; NKRF (IntAct/BioGRID) [PMID 32707033]; NLRC4 (IntAct/DIP) [PMID 22801494]; NLRP1 (IntAct/DIP) [PMID 22801494]; NLRP3 (IntAct/DIP) [PMID 22801494]; NOC2L (IntAct/BioGRID) [PMID 32707033].
EIF2AK2 interacts with NOC3L (IntAct/BioGRID) [PMID 21903422, 32707033]; NOP16 (IntAct/BioGRID) [PMID 32707033]; NOP2 (IntAct/BioGRID) [PMID 21903422]; NOP53 (IntAct/BioGRID) [PMID 21903422, 32707033]; NPM1 (IntAct/BioGRID/HPRD) [PMID 12882984, 16957780, 33961781]; NR2C2 (BioGRID) [PMID 30463901]; NSA2 (IntAct/BioGRID) [PMID 32707033]; NTRK1 (BioGRID) [PMID 25921289]; NUPR1 (BioGRID) [PMID 32780723]; OBSL1 (BioGRID) [PMID 31343991]; OGT (BioGRID) [PMID 32994395]; PA2G4 (BioGRID) [PMID 16631606]; PABPC4 (IntAct/BioGRID) [PMID 21903422]; PCBP1 (BioGRID) [PMID 27684187]; PDCD11 (IntAct/BioGRID) [PMID 32707033]; PDGFRB (BioGRID/HPRD) [PMID 11350938]; PELP1 (IntAct/BioGRID) [PMID 32707033]; PHB1 (BioGRID) [PMID 27025967]; PLEKHA4 (BioGRID) [PMID 31091453]; PPAN (IntAct/BioGRID) [PMID 32707033]; PPP1CA (BioGRID/HPRD) [PMID 12138106]; PPP1CC (IntAct/BioGRID/HPRD) [PMID 12138106, 21903422]; PPP2R5A (BioGRID/HPRD) [PMID 10866685, 15229216]; PRDX3 (IntAct/BioGRID) [PMID 32707033]; PRKN (BioGRID) [PMID 35256949, 35509820].
EIF2AK2 interacts with PRKRA (BIND/IntAct/DIP/BioGRID/HPRD) [PMID 9687506, 11985496, 14585331, 16785445, 21903422, 23455922 and 4 more]; PRKRIP1 (BioGRID/HPRD) [PMID 12679338]; PRMT1 (BioGRID) [PMID 34728620]; PRP4K (IntAct/BioGRID) [PMID 32707033]; PSG11 (BioGRID) [PMID 33961781]; PTEN (BioGRID) [PMID 20029030]; PTGES3 (BioGRID/HPRD) [PMID 11447118]; PTGR2 (BioGRID) [PMID 35831314]; PURA (IntAct/BioGRID) [PMID 21903422, 32707033]; QKI (BioGRID) [PMID 33961781]; RAC1 (IntAct/HPRD) [PMID 7738010]; RAF1 (BioGRID) [PMID 36244648]; RALY (IntAct/BioGRID) [PMID 32707033]; RARA (BioGRID) [PMID 12882984, 16957780, 33961781]; RBM28 (IntAct/BioGRID) [PMID 32707033]; RECQL4 (BioGRID) [PMID 29229926]; RFXANK (BioGRID) [PMID 33961781]; RHOF (BioGRID) [PMID 31871319]; RIGI (BioGRID) [PMID 24651521]; RPF2 (IntAct/BioGRID) [PMID 32707033]; RPL10 (IntAct/BioGRID) [PMID 26496610]; RPL18 (BioGRID) [PMID 9891046]; RPL19 (BioGRID) [PMID 33961781]; RPL35A (BioGRID) [PMID 33961781]; RPL6 (BioGRID) [PMID 12882984].
EIF2AK2 interacts with RPLP0 (BioGRID) [PMID 12882984]; RPS16 (BioGRID) [PMID 33961781]; RPS2 (BioGRID) [PMID 12882984]; RPS3A (BioGRID) [PMID 12882984]; RPUSD4 (BioGRID) [PMID 32877691]; RRP15 (IntAct/BioGRID) [PMID 32707033]; RRP1B (IntAct/BioGRID) [PMID 20926688, 32707033]; RRP8 (IntAct/BioGRID) [PMID 32707033, 33961781]; SCARB2 (IntAct/BioGRID) [PMID 26496610]; SENP3 (BioGRID) [PMID 33961781]; SEPHS2 (BioGRID) [PMID 35831314]; SH3PXD2B (BioGRID) [PMID 35831314]; SNCA (BioGRID) [PMID 36634849]; SNRNP70 (BioGRID) [PMID 29802200]; SOX2 (BioGRID) [PMID 34732716]; SPIDR (BioGRID) [PMID 36038948]; SRPK1 (IntAct/BioGRID) [PMID 32707033]; SSB (IntAct/BioGRID) [PMID 21903422]; STAT1 (BioGRID/HPRD) [PMID 9135145, 11278865]; STAT3 (BioGRID/HPRD) [PMID 11350938]; STAU1 (IntAct/BioGRID) [PMID 21903422, 27106056, 29395067, 30948266, 35271311]; STAU2 (IntAct/BioGRID) [PMID 21903422, 24778252, 32707033]; STRBP (IntAct/BioGRID) [PMID 32707033]; SUMO1 (BioGRID) [PMID 29070839]; SUMO2 (BioGRID) [PMID 29070839].
EIF2AK2 interacts with SURF6 (IntAct/BioGRID) [PMID 32707033, 33961781]; TAB2 (HPRD) [PMID 12609980]; TARBP2 (IntAct/BioGRID/HPRD) [PMID 7568151, 11438532, 14585331, 21903422]; TBRG4 (BioGRID) [PMID 32877691]; TGOLN2 (BioGRID) [PMID 35696571]; THAP12 (BioGRID/HPRD) [PMID 8576172, 20484669]; TIPARP (BioGRID) [PMID 35439318]; TIRAP (HPRD) [PMID 11526399]; TLR3 (HPRD) [PMID 12609980]; TOLLIP (IntAct/BioGRID) [PMID 21903422, 33545068]; TOP1 (IntAct/BioGRID) [PMID 21903422]; TP53 (BioGRID/HPRD) [PMID 10348343, 19631745]; TPT1 (BioGRID) [PMID 28846114]; TRADD (IntAct/BioGRID) [PMID 30021884]; TRAF2 (BioGRID) [PMID 15121867, 25715336]; TRAF5 (BioGRID) [PMID 15121867]; TRAF6 (BioGRID/HPRD) [PMID 12609980, 15121867, 25715336]; TRIM28 (BioGRID) [PMID 29955894]; TRIM31 (BioGRID) [PMID 34650049]; TRIM35 (BioGRID) [PMID 33961781]; TRIM50 (BioGRID) [PMID 28431233]; TRIM67 (BioGRID) [PMID 36215168]; TRIP4 (BioGRID) [PMID 27684187]; TRUB2 (BioGRID) [PMID 32877691]; TYK2 (BioGRID/HPRD) [PMID 17290288].
EIF2AK2 interacts with UBE2I (BioGRID) [PMID 29070839]; UBXN6 (BioGRID) [PMID 33961781]; UFL1 (BioGRID) [PMID 32807901]; URB1 (IntAct/BioGRID) [PMID 32707033]; URB2 (IntAct/BioGRID) [PMID 32707033]; USP32 (BioGRID) [PMID 33961781]; USP53 (BioGRID) [PMID 35654790]; XRN2 (IntAct/BioGRID) [PMID 21903422, 29395067]; ZC3H11A (BioGRID) [PMID 35271311]; ZC3H18 (BioGRID) [PMID 29298432]; ZC3H3 (BioGRID) [PMID 33961781]; ZFR (IntAct/BioGRID) [PMID 32707033]; ZNF346 (IntAct/BioGRID) [PMID 21903422, 32707033, 35271311]; ZRANB1 (BioGRID) [PMID 35944360].